Organism: Mus musculus
Source: Mouse Genome Informatics, Mammalian Phenotype annotations of single-gene genotypes

Genes whose perturbation gives this phenotype (1):
- Slc38a3 (solute carrier family 38, member 3): Slc38a3<m1Ingm>/Slc38a3<m1Ingm> PMID:26490457

Phenotype: decreased leucine level
reduction in the amount of leucine, 2-amino-4-methylpentanoic acid, an essential branched-chain alpha-amino acid that is used in the biosynthesis of proteins
Identifier: MP:0030748
Synonyms: reduced leucine level
Parent terms: is a decreased amino acid level; is a abnormal leucine level
